Organism: Nakaseomyces glabratus CBS 138
Source: Gene Ontology annotations
Aspect: biological process
Evidence codes: IEA electronic annotation

Genes annotated directly (2):
- CAGL0E05720g: acts upstream of or within, IEA
- CAGL0I09064g: acts upstream of or within, IEA

Further genes annotated to more specific terms (2):
CAGL0I07029g, CAGL0M07898g

GO term: protein localization to kinetochore
Any process in which a protein is transported to, or maintained at, the kinetochore.
Identifier: GO:0034501
Synonyms: protein localisation to kinetochore
Parent terms: is a protein localization to chromosome, centromeric region; is a protein localization to condensed chromosome
Child terms with annotated genes: protein transport along microtubule to kinetochore (2)
